Organism: Xenopus laevis
Source: Alliance of Genome Resources disease annotations
Evidence codes: IEA electronic annotation

Associated genes (11):
- mmp9.S (matrix metallopeptidase 9 gene 1 S homeolog): implicated via orthology, IEA based on MMP9 (Hsa)
- mmp9.2.L (matrix metallopeptidase 9 gene 2 L homeolog): implicated via orthology, IEA based on MMP9 (Hsa)
- msx1.S (msh homeobox 1 S homeolog): implicated via orthology, IEA based on MSX1 (Hsa)
- mmp9.2.S (matrix metallopeptidase 9 gene 2 S homeolog): implicated via orthology, IEA based on MMP9 (Hsa)
- polr3gl.L (polymerase (RNA) III (DNA directed) polypeptide G (32kD)-like L homeolog): implicated via orthology, IEA based on POLR3GL (Hsa)
- gli3.S (GLI family zinc finger 3 S homeolog): implicated via orthology, IEA based on GLI3 (Hsa)
- mmp13.S (matrix metallopeptidase 13 S homeolog): implicated via orthology, IEA based on MMP13 (Hsa)
- gli3.L (GLI family zinc finger 3 L homeolog): implicated via orthology, IEA based on GLI3 (Hsa)
- dkk1.S (dickkopf WNT signaling pathway inhibitor 1 S homeolog): implicated via orthology, IEA based on DKK1 (Hsa)
- dkk1.L (dickkopf WNT signaling pathway inhibitor 1 L homeolog): implicated via orthology, IEA based on DKK1 (Hsa)
- msx1.L (msh homeobox 1 L homeolog): implicated via orthology, IEA based on MSX1 (Hsa)

Further genes annotated to more specific terms (22):
pitx2.S lef1.L wnt10a.S edar.S ikbkg.L pitx2.L antxr1.L nfkbia.S nfkbia.L edaradd.L lef1.S antxr1.S eda.S shh.S kdf1.L edaradd.S edar.L kdf1.S eda.L wnt10a.L polr3a.L shh.L

Disease: anodontia
A tooth disease that is characterized by complete absence of permanent teeth.
Identifier: DOID:13714
Synonyms: complete absence of teeth; developmental absence of tooth; selective tooth agenesis with or without orofacial cleft; total anodontia of permanent and deciduous teeth
Parent terms: is a tooth agenesis
Child terms with annotated genes: hypomyelinating leukodystrophy 7 (1); Axenfeld-Rieger syndrome type 1 (2); solitary median maxillary central incisor (2); Schopf-Schulz-Passarge syndrome (2); GAPO syndrome (2); hypohidrotic ectodermal dysplasia (13); tooth and nail syndrome (2)
